Organism: Homo sapiens
Source: Enrichr library Orphanet Augmented 2021
Set type: genes associated with a disease
Resource: http://www.orphadata.org/

Genes (102):
- ABCA8 (ATP binding cassette subfamily A member 8)
- ABCA9 (ATP binding cassette subfamily A member 9)
- ABCC9 (ATP binding cassette subfamily C member 9)
- ABI3BP (ABI family member 3 binding protein)
- ACADL (acyl-CoA dehydrogenase long chain)
- ACSS3 (acyl-CoA synthetase short chain family member 3)
- ADAMTS2 (ADAM metallopeptidase with thrombospondin type 1 motif 2)
- ADAMTS9 (ADAM metallopeptidase with thrombospondin type 1 motif 9)
- ADGRF5 (adhesion G protein-coupled receptor F5)
- ADGRL4 (adhesion G protein-coupled receptor L4)
- ADH1B (alcohol dehydrogenase 1B (class I), beta polypeptide)
- AGTR1 (angiotensin II receptor type 1)
- ANGPTL1 (angiopoietin like 1)
- ANGPTL2 (angiopoietin like 2)
- ANK2 (ankyrin 2)
- APLNR (apelin receptor)
- ASPN (asporin)
- BGN (biglycan)
- BHMT2 (betaine--homocysteine S-methyltransferase 2)
- C1QTNF7 (C1q and TNF related 7)
- C1S (complement C1s)
- C6 (complement C6)
- C7 (complement C7)
- CCDC80 (coiled-coil domain containing 80)
- CDH11 (cadherin 11)
- CDR1 (cerebellar degeneration related 1)
- CMYA5 (cardiomyopathy associated 5)
- COL14A1 (collagen type XIV alpha 1 chain)
- COL1A2 (collagen type I alpha 2 chain)
- COL3A1 (collagen type III alpha 1 chain)
- COL6A3 (collagen type VI alpha 3 chain)
- CRYAB (crystallin alpha B)
- CXCL12 (C-X-C motif chemokine ligand 12)
- DAAM2 (dishevelled associated activator of morphogenesis 2)
- DCN (decorin)
- DLC1 (DLC1 Rho GTPase activating protein)
- DMD (dystrophin)
- DPT (dermatopontin)
- ECM2 (extracellular matrix protein 2)
- EDNRA (endothelin receptor type A)
- ELN (elastin)
- ENPEP (glutamyl aminopeptidase)
- FAM13C (family with sequence similarity 13 member C)
- FGF7 (fibroblast growth factor 7)
- FHL5 (four and a half LIM domains 5)
- FIBIN (fin bud initiation factor homolog)
- FMO2 (flavin containing dimethylaniline monoxygenase 2)
- FZD4 (frizzled class receptor 4)
- GALNT15 (polypeptide N-acetylgalactosaminyltransferase 15)
- GALNT16 (polypeptide N-acetylgalactosaminyltransferase 16)
- GFRA1 (GDNF family receptor alpha 1)
- GHR (growth hormone receptor)
- GUCY1A2 (guanylate cyclase 1 soluble subunit alpha 2)
- IGFBP5 (insulin like growth factor binding protein 5)
- ISLR (immunoglobulin superfamily containing leucine rich repeat)
- ITGA8 (integrin subunit alpha 8)
- ITIH5 (inter-alpha-trypsin inhibitor heavy chain 5)
- JAM2 (junctional adhesion molecule 2)
- KALRN (kalirin RhoGEF kinase)
- KCND3 (potassium voltage-gated channel subfamily D member 3)
- KCNJ8 (potassium inwardly rectifying channel subfamily J member 8)
- KCNT2 (potassium sodium-activated channel subfamily T member 2)
- LAMA2 (laminin subunit alpha 2)
- LAMA4 (laminin subunit alpha 4)
- LDB2 (LIM domain binding 2)
- LMOD1 (leiomodin 1)
- LUM (lumican)
- MAGI2 (membrane associated guanylate kinase, WW and PDZ domain containing 2)
- MASP1 (MBL associated serine protease 1)
- MYLK (myosin light chain kinase)
- NFASC (neurofascin)
- OLFML1 (olfactomedin like 1)
- OMD (osteomodulin)
- PAMR1 (peptidase domain containing associated with muscle regeneration 1)
- PCDH18 (protocadherin 18)
- PDE1A (phosphodiesterase 1A)
- PDE4DIP (phosphodiesterase 4D interacting protein)
- PDGFRA (platelet derived growth factor receptor alpha)
- PDLIM3 (PDZ and LIM domain 3)
- PDZRN3 (PDZ domain containing ring finger 3)
- PLN (phospholamban)
- PODN (podocan)
- PRELP (proline and arginine rich end leucine rich repeat protein)
- PRKG1 (protein kinase cGMP-dependent 1)
- PRRX1 (paired related homeobox 1)
- RBMS3 (RNA binding motif single stranded interacting protein 3)
- RGN (regucalcin)
- RNF150 (ring finger protein 150)
- RNF180 (ring finger protein 180)
- RUNX1T1 (RUNX1 partner transcriptional co-repressor 1)
- SCN7A (sodium voltage-gated channel alpha subunit 7)
- SEMA5A (semaphorin 5A)
- SGCD (sarcoglycan delta)
- SLC6A1 (solute carrier family 6 member 1)
- SLIT3 (slit guidance ligand 3)
- SORBS1 (sorbin and SH3 domain containing 1)
- SPARCL1 (SPARC like 1)
- SULF1 (sulfatase 1)
- SVEP1 (sushi, von Willebrand factor type A, EGF and pentraxin domain containing 1)
- SYNPO2 (synaptopodin 2)
- TMEM47 (transmembrane protein 47)
- VSTM4 (V-set and transmembrane domain containing 4)

Set: Hypertrichotic osteochondrodysplasia, Cantu type ORPHA:1517
